Gene list: MP_ABNORMAL_CIRCULATING_INTERLEUKIN_1_BETA_LEVEL
Species: Mus musculus
Database: MSigDB 2026.2.Mm, Mammalian Phenotype Ontology
Description: anomaly in the amount in the blood of an interleukin-1 subtype that is synthesized as an inactive membrane-bound pro-protein on monocytes, macrophages and other cells; proteolytic processing of the precursor form by caspase 1 results in release of the active form of interleukin-1beta from the membrane
Exact source: MP:0008640

Members (62):
Vsig4, Dusp11, Hectd3, Il10, Cfhr1, Gbp5, F3, Atp7b, Smg1, Rab27a, Thbd, Il6ra, Zdhhc12, Ifi204, Casp4, Brcc3, Tlr2, Prf1, Tbk1, Il27ra, Ptpn6, Nfkbib, Ldlr, Pcsk1, Brd2,
Stx11, Mefv, Il1b, Abraxas2, Mir146, Colgalt2, Prkce, Tnf, Jmjd8, Ifngr1, Nfe2l2, Atg16l1, Yod1, Mep1a, Ctse, Adamdec1, Trim31, Mtfmt, Lif, Lacc1, Pilrb1, Peli2, Ccdc92, C3ar1, Nlrp3,
Slc15a4, Ifit2, Parp1, Il1r1, Ncoa3, Gt(ROSA)26Sor, Tnfaip8l2, Tnfrsf1a, Sectm1a, Socs2, Il10ra, Pycard
